# TG(18:3(9Z,12Z,15Z)/16:1(9Z)/20:5(5Z,8Z,11Z,14Z,17Z))

Organism: Homo sapiens
Source: Harmonizome dataset HMDB Metabolites of Enzymes
Set type: metabolite
Association: protein-metabolite associations by manual literature curation
Measurement: association by literature curation

Genes (34):
- APOA1 (apolipoprotein A1)
- APOA4 (apolipoprotein A4)
- APOA5 (apolipoprotein A5)
- APOB (apolipoprotein B)
- APOC3 (apolipoprotein C3)
- APOE (apolipoprotein E)
- CD36 (CD36 molecule (CD36 blood group))
- CEL (carboxyl ester lipase)
- CES1 (carboxylesterase 1)
- CETP (cholesteryl ester transfer protein)
- CPT1A (carnitine palmitoyltransferase 1A)
- CPT1B (carnitine palmitoyltransferase 1B)
- CPT2 (carnitine palmitoyltransferase 2)
- DGAT1 (diacylglycerol O-acyltransferase 1)
- DGAT2 (diacylglycerol O-acyltransferase 2)
- LIPA (lipase A, lysosomal acid type)
- LIPC (lipase C, hepatic type)
- LIPE (lipase E, hormone sensitive type)
- LIPF (lipase F, gastric type)
- LIPG (lipase G, endothelial type)
- LPL (lipoprotein lipase)
- MGLL (monoglyceride lipase)
- MOGAT1 (monoacylglycerol O-acyltransferase 1)
- MOGAT2 (monoacylglycerol O-acyltransferase 2)
- MOGAT3 (monoacylglycerol O-acyltransferase 3)
- MTTP (microsomal triglyceride transfer protein)
- P4HB (prolyl 4-hydroxylase subunit beta)
- PLB1 (phospholipase B1)
- PNLIP (pancreatic lipase)
- PNLIPRP1 (pancreatic lipase related protein 1)
- PNLIPRP2 (pancreatic lipase related protein 2 (gene/pseudogene))
- PNPLA3 (patatin like domain 3, 1-acylglycerol-3-phosphate O-acyltransferase)
- PNPLA4 (patatin like domain 4, phospholipase and triacylglycerol lipase)
- SLC27A1 (solute carrier family 27 member 1)

Link: http://www.hmdb.ca/metabolites/HMDB55207
